# Noonan syndrome BRAF

Organism: Homo sapiens
Source: Enrichr library Rare Diseases GeneRIF Gene Lists
Set type: genes associated with a disease
Resource: https://www.ncbi.nlm.nih.gov/gene/about-generif

Genes (10):
- MAP2K2 (mitogen-activated protein kinase kinase 2)
- PTPN11 (protein tyrosine phosphatase non-receptor type 11)
- PTPN1 (protein tyrosine phosphatase non-receptor type 1)
- SOS1 (SOS Ras/Rac guanine nucleotide exchange factor 1)
- SHOC2 (SHOC2 leucine rich repeat scaffold protein)
- RAF1 (Raf-1 proto-oncogene, serine/threonine kinase)
- KRAS (KRas proto-oncogene, GTPase)
- BRAF (B-Raf proto-oncogene, serine/threonine kinase)
- NRAS (NRAS proto-oncogene, GTPase)
- MAP2K1 (mitogen-activated protein kinase kinase 1)
